# cGMP biosynthetic process (GO:0006182)

Organism: Caenorhabditis elegans
Source: WormEnrichr library GO Biological Process GeneRIF Predicted zscore
Set type: genes predicted for the term from their co-expression with genes already linked to it

Genes (200):
abts-3, acr-12, acr-2, acy-2, aex-3, aexr-3, amt-3, apt-9, arcp-1, atln-2, B0222.1, bug-1, C26D10.6, C34B4.3, cab-1, cdka-1, cest-19, cha-1, che-12, che-3, ckr-2, cla-1, clh-2, clip-1, cpna-5,
daf-37, daf-7, degt-1, dgk-1, dgk-3, dgk-5, DH11.5, dmsr-1, dmsr-8, dop-2, dop-5, eat-4, egl-2, egl-8, exp-2, F02C12.2, F10E7.9, F21D12.3, F28E10.1, F32B5.7, F37A4.6, F44G4.7, F54G2.1, F57C7.4, fbxa-24,
flp-1, flp-9, frm-8, frpr-9, gar-2, gbb-1, gbb-2, gcy-15, gcy-18, gcy-32, gcy-8, glb-24, glc-3, glr-1, glr-5, gpr-158, ida-1, ift-139, ilcr-1, inpp-1, irld-2, jip-1, jnk-1, K02F2.5, K05F1.6,
K09E4.4, kcc-2, kcnl-1, kcnl-3, kin-1, kin-29, klp-13, klp-4, kvs-1, kvs-2, kvs-3, lev-10, lgc-38, lgc-39, lgc-4, lgc-56, lgc-58, lge-1, lim-4, lim-9, lron-5, madd-4, marc-5, mec-1, mec-18,
mec-4, mec-7, mec-9, mfsd-6, mgl-3, mpz-1, nca-2, ncx-4, nep-11, nep-21, nhr-158, nlp-21, nlp-99, nmr-2, npr-16, npr-18, npr-2, npr-28, npr-29, nrx-1, olrn-1, pde-1, pde-4, pdfr-1, pghm-1,
pitp-1, plc-1, pll-1, prhg-1, ptl-1, ptp-3, qui-1, R02D5.6, R13H7.2, rbf-1, rga-6, rgs-6, rhgf-1, sbt-1, scd-2, seb-3, ser-2, shk-1, shl-1, shw-1, sipa-1, slo-1, slo-2, snet-1, snt-4,
sol-1, sphr-1, srsy-2, syd-1, T06G6.3, T09B9.3, T12A7.2, T27A10.2, T28D6.5, tag-180, tbc-16, tbc-18, tbc-8, tig-2, tmc-1, tmem-132, tom-1, tpa-1, trk-1, twk-17, twk-2, twk-43, tyra-3, ubc-17, unc-10,
unc-103, unc-104, unc-13, unc-14, unc-18, unc-2, unc-25, unc-31, unc-36, unc-41, unc-58, unc-7, unc-73, unc-77, unc-79, unc-80, unc-9, W05F2.7, xbx-9, Y106G6G.2, Y73F8A.5, Y9C2UA.1, ZC443.4, ZC581.9, znf-474
